Transcription factor: Ets1 (Ets proto-oncogene 1, transcription factor)
Organism: Mus musculus
Source: UniBind robust binding sites (part 4 of 5)
Method: ChIP-seq peaks with a well-placed motif match, within 1000 bases of a transcription start site; from most of the collection's experiments

Genes with a site, most supported first, continued:
Arap3, Pcdh12, Ndfip1, Nr3c1, Prelid2, Dmxl1, Marchf3, Slc12a2, Slc26a2, Arhgef37, Adrb2, Gm9949, Gm50228, Oacyl, Gm50118, Spire1, Cep192, 4930549G23Rik, ENSMUSG00000110211, Mbd2, Gm50209, Gm50211, Gm50386, Socs6, Tmx3,
Lrp5, Kmt5b, Acy3, Gstp1, Gstp3, Coro1b, Tbc1d10c, Gm50230, Grk2, Rhod, A930001C03Rik, Rbm4, Gm21844, Actn3, Zdhhc24, Mrpl11, Cd248, Drap1, AI837181, Fosl1, Rela, Gm50315, Scyl1, Frmd8, Snx15,
Arl2, Cdc42bpg, Vegfb, Stip1, Spindoc, ENSMUSG00000099923, Tex54, Bscl2, Ints5, Lrrc10b, Ddb1, Tkfc, Cd6, Tmem132a, ENSMUSG00000099757, Gm8369, Ms4a6b, Tle4, Vps13a, ENSMUSG00000046388, Gcnt1, Zfand5, Fxn, Dock8, Insl6,
Brd10, Gm50373, Gm47735, Marchf5, Kif11, Hhex, Cep55, ENSMUSG00000069554, Aldh18a1, Gm27042, Ccnj, Tll2, Frat2, Zdhhc16, Exosc1, Marveld1, Slc25a28, BC037704, Entpd7, Scd1, Slf2, Lzts2, Sfxn3, Armh3, 4930505N22Rik,
Pprc1, Fbxl15, Actr1a, Gm16299, Gpam, ENSMUSG00000118099, Casp7, Ccdc186, Fhip2a, B230217O12Rik, Trub1, Rab11fip2, ENSMUSG00000091378, Cacul1, ENSMUSG00000092655, Fam171a1, Nmt2, Rpp38, ENSMUSG00000087485, Gm13293, Il2ra, Il15ra, Hacd1, Stam, Stamos,
Skida1, Mllt10, Ehmt1, Nrarp, Uap1l1, Fut7, Abca2, Phpt1, Nacc2, Gpsm1, Inpp5e, Agpat2, Snora17, Snhg7os, Adamts13, Olfm1, Cstad, Ntmt1, Ass1, Eeig1, St6galnac4, St6galnac6, Fpgs, Tor2a, ENSMUSG00000085397,
Stxbp1, Slc2a8, Psmd5, Traf1, ENSMUSG00000083533, Glt6d2, Ggta1, Ttll11, Morn5, Ndufa8, Ptgs1, Gm27197, Ppp6c, Zeb2, Acvr2a, ENSMUSG00000084938, 4930555B11Rik, Gm13546, Acvr1, Upp2, Wdsub1, Dpp4, Scn2a, Spc25, Itga6,
Map3k20, Cdca7, Sp3, Gm13708, ENSMUSG00000082152, Prkra, Sestd1, Ube2e3, Nckap1, Btbd18, Clp1, Ube2l6, Ptprj, Fnbp4, Arfgap2, ENSMUSG00000087018, ENSMUSG00000086980, Tspan18, Ext2, Gm10801, Iftap, Fbxo3, 4931422A03Rik, Hipk3, Qser1,
Rcn1, Elp4, Immp1l, Lpcat4, Slc12a6, Rasgrp1, Thbs1, Gm13986, Eif2ak4, Bub1b, Chst14, Rmdn3, Gchfr, Dnajc17, Zfyve19, Chac1, Stard9, Serf2, Golm2, Gm14019, B2m, ENSMUSG00000081219, Mrps5, Mtln, Tmem87b,
Nop56, Atrn, ENSMUSG00000085566, Adissp, ENSMUSG00000087405, Mavs, Lamr1-ps1, AU019990, Lrrn4, Tmx4, Snx5, Mgme1, Kat14, Pet117, Zfp133-ps, Sec23b, Thbd, Nxt1, Zfp1001, 3300002I08Rik, Slc52a3, Scrt2, Srxn1, Pofut1, Plagl2,
E2f1, Zfp341, ENSMUSG00000097602, Chmp4b, Acss2, Cep250, Spag4, Cpne1, Rbm12, Gm28036, Rbm39, Tgif2, 5730471H19Rik, Ndrg3, Src, Sack1d, Srsf6, Pkig, Ube2c, ENSMUSG00000086453, Snx21, Ncoa3, Gm11464, Gm14291, Cebpb,
Pfdn4, Gm16796, Aurka, Cstf1, ENSMUSG00000087442, Vapb, Gnasas1, ENSMUSG00000098342, ENSMUSG00000098535, Slco4a1, Zbtb46, Tcea2, Il7, Zbtb10, E2f5, Ca13, Ca2, Gm43672, Zmat3, Dnajc19, Atp11b, Exosc9, Ccna2, Cetn4, Bbs12,
Gm43439, Gm7815, Hspa4l, Pgrmc2, ENSMUSG00000103843, Naa15, 5031434O11Rik, Maml3, Gm37170, Exosc8, Alg5, Spart, Siah2, 4930593A02Rik, Gpr171, P2ry1, ENSMUSG00000102564, Rsrc1, Kpna4, Gm25846, Rapgef2, 6430573P05Rik, Tmem144, Glt28d2, Gm37240,
Fcrl1, Smg5, Pmf1, Mir7011, Sema4a, Syt11, 1500004A13Rik, Msto1, Rusc1, ENSMUSG00000086718, Thbs3, ENSMUSG00000086389, Zbtb7b, Pmvk, Gm16540, Jtb, Gatad2b, Snapin, S100a10, Mrpl9, Oaz3, Sema6c, Mindy1, Arnt, Golph3l,
Gm42671, H3c15, H2ac19, Gm20632, ENSMUSG00000106587, Gm20628, Fcgr1, ENSMUSG00000087610, Rbm8a, 6330549D23Rik, Cd160, Trim45, Tspan2, Tspan2os, Phtf1, Phtf1os, Ppm1j, I830077J02Rik, Wdr77, Atp5pb, Gm42890, Chil5, Dennd2d, Rbm15, Ahcyl1,
Psrc1, Gm12522, Cdc14a, Slc72a1, Sec24d, Prss12, ENSMUSG00000105784, Snora24, ENSMUSG00000104960, Ank2, Elovl6, Gm35986, Cfi, Mcub, Papss1, Gbp2, 9530052C20Rik, Selenof, Hs2st1, Odf2l, Rabggtb, Gm43400, Wls, Plekhf2, Gm11827,
Trp53inp1, Pdp1, 1700123M08Rik, Rbm12b1, Tmem64, Klhl32, Manea, ENSMUSG00000087049, Ube2r2, Cd72, Ccdc107, Rmrp, Arhgef39, Grhpr, Slc25a51, Tdrd7, Hemgn, Nans, Zfp189, Mrpl50, Mexis, ENSMUSG00000082111, Txn1, Ugcg, Aknaos,
Whrn, Tnfsf8, Megf9, Dmac1, Gm27046, Gm12631, ENSMUSG00000087659, Tusc1, Gm28096, Cyp2j6, Usp1, Dynlt5, Gm37253, Usp24, Gm23138, Nrdc, Eps15, Atpaf1, Gm12951, Mast2, Gpbp1l1, Eif2b3, Plk3, Tmem53, Armh1,
Eri3, St3gal3, Slc2a1, Zfp691, Gm12898, Ccdc30, Exo5, Rlf, Bmp8a, Rragc, Gm12905, Fhl3, Inpp5b, Eva1b, Clspn, Sfpq, Tlr12, Ak2, Gm15906, Kpna6, Khdrbs1, Spocd1, Mecr, Dnajc8, Ahdc1,
Wasf2, Gpatch3, Sh3bgrl3, Cep85, Pdik1l, Stmn1, ENSMUSG00000092812, Ldlrap1, Maco1, Tmem50a, Mir700, Rcan3, Nipal3, Ifnlr1, Gm13006, ENSMUSG00000066178, Luzp1, ENSMUSG00000085833, Eif4g3, ENSMUSG00000048406, Fblim1, Plekhm2, Ddi2, Dhrs3, Zfp984,
Gm20707, Miip, Fv1, Mthfr, Clcn6, Agtrap, Fbxo6, Gm15969, Cenps, Pgd, Spsb1, H6pd, Eno1, Tnfrsf9, Phf13, Klhl21, Gm9768, ENSMUSG00000098385, Pex10, Gnb1, Tmem240, 1500002C15Rik, Mxra8, Mxra8os, Gm37090,
Isg15, Cyp51, Cldn12, A630072M18Rik, Ptpn12, ENSMUSG00000105987, Snhg26, Hycc1, Nup42, Abcb8, Xrcc2, Paxip1, Rnf32, Gm42450, Abhd1, Slc5a6, Atraid, Gm9924, Nrbp1, Gm9970, AI839979, Gm15613, Ywhah, Ctbp1, Fam53a,
ENSMUSG00000097271, Lrpap1, Grpel1, 2210406O10Rik, D5Ertd579e, Mrfap1, Rab28, Gm43020, 4930405L22Rik, Tbc1d19, Pgm2, Tlr1, Klhl5, Ugdh, Gm43323, Gnpda2, Atp10d, Snora26, Dancr, Gm43416, ENSMUSG00000107061, Polr2b, Noa1, Adamts3, Scarb2,
Septin11, Gm43173, Gm33100, Antxr2, Gm42759, Cfap299, Cops4, ENSMUSG00000087786, Gpat3, ENSMUSG00000087611, Arhgap24, Gm26692, ENSMUSG00000105421, Gm43592, Mtf2, Pcgf3, Fgfrl1, A430073D23Rik, Pole, Ulk1, Gm42778, Pitpnb, ENSMUSG00000099219, Gm27680, Gm43246,
Ficd, 2210016L21Rik, Cabp1, Cox6a1, ENSMUSG00000107288, Suds3, ENSMUSG00000086047, Wsb2, Fbxo21, ENSMUSG00000088085, Med13l, Oas2, Trafd1, Gm42020, Ppp1cc, Atp2a2, Rnf34, Gm38102, Psmd9, Mlxip, Gm15751, Vps33a, Denr, Hip1r, Tmed2,
Ccdc92, Zfp664, Ncor2, Scarb1, Bri3bp, Ran, Nipsnap2, Chchd2l2, Asl, Crcp, Tpst1, Sbds, Eif4h, Stx1a, Pom121, Hip1, Ap1s1, ENSMUSG00000106190, Srrt, Slc12a9, Zcwpw1, Pilrb2, Mblac1, Chst12, Iqce,
Gna12, Rbakdn, Kdelr2, Gm20635, Usp42, Arpc1b, Ptcd1, Cpsf4, Lnx2, Slc7a1, Ubl3, Hmgb1, Pds5b, ENSMUSG00000106734, Sem1, Asns, Glcci1, Ica1, Smim30, 1110019D14Rik, Mdfic, Ing3, Gm20756, Mir182, Rncr4,
Podxl, Akr1b10, Nup205, Zc3hav1l, Tbxas1, Parp12, 4930599N23Rik, Gm26008, Ndufb2, Gm16272, Trbv23, ENSMUSG00000103042, Casp2, Gm44284, Rny3, Zfp282, ENSMUSG00000044867, Gimap3, Tra2a, Osbpl3, Cycs, 5430402O13Rik, Hoxa10, ENSMUSG00000099248, ENSMUSG00000081872,
Chn2, Znrf2, Gng12, ENSMUSG00000053442, E230016M11Rik, Gm4761, Igkv10-96, Igkv10-95, Igkv4-51, Eif2ak3, Rmnd5a, Mrpl35, Gm26628, Ggcx, Loxl3, Dok1, Paip2b, Smyd5, Nat8f4, Tgfa, Anxa4, Gfpt1, Gm44417, Arhgap25, Gm44198,
ENSMUSG00000108120, Hmces, Gm26636, ENSMUSG00000097730, Mcm2, 4930512J16Rik, Plxna1, Gm44123, Iqsec1, ENSMUSG00000108574, ENSMUSG00000088699, Ppp4r2, Il5ra, Setmar, Sumf1, Edem1, Il17re, Gm26982, Raf1, ENSMUSG00000107994, Tmcc1, Zfand4, Zfp248, B4galnt3, Il17ra,
Aicda, Foxj2, Gm26826, P3h3, Pianp, 4930417O13Rik, Ltbr, Ccnd2, Clec12a, Klra5, Lrp6, Dusp16, Lockd, Fam234b, Aebp2, Bhlhe41, Klhl42, Sinhcaf, Resf1, Myadm, Ndufa3, Pira12, Lilra6, Leng9, Syt5,
Tmem86b, Tmem150b, Zfp524, Fiz1, Gm44973, Zfp580, ENSMUSG00000109080, Zfp582, Zfp418, Zfp551, Lig1, Zswim9, Meis3, Ptgir, Hif3a, Polr1g, Mark4, Cblc, Pvr, ENSMUSG00000090075, Zfp109, Irgc, Gm4598, Ceacam10, Megf8,
Ceacam1, Tgfb1, Gm20479, Sertad3, Eid2b, Supt5, Gm44702, Gm44699, Fam98c, ENSMUSG00000099098, Yif1b, Zfp382, E130208F15Rik, Proser3, Mir9769, Haus5, Gm21982, Gm12758, ENSMUSG00000086526, ENSMUSG00000086184, Pepd, Nudt19, ENSMUSG00000097509, Ccne1, Pop4,
Gm28453, Ctu1, ENSMUSG00000108783, Klk8, Pold1, Kash5, Ppfia3, Mtag2, Gm45619, Ftl1, ENSMUSG00000110350, Ppp1r15a, ENSMUSG00000003271, ENSMUSG00000109602, Grin2d, Tmem143, Syngr4, Nomo1, ENSMUSG00000110060, Sergef, E2f8, Gm2788, Gm45282, Gas2, ENSMUSG00000108620,
Fan1, Tars3, Slco3a1, Agbl1, Mrps11, Mrpl46, Aen, Abhd2, ENSMUSG00000108387, Ticrr, Mesp2, ENSMUSG00000108757, Rccd1, Hddc3, Man2a2, Fes, Furin, Whamm, Abhd17c, ENSMUSG00000097016, Tmem135, Gm44995, E230029C05Rik, Ddias, Ndufc2,
Kctd14, Myo7a, Acer3, Tsku, Gm44507, Kcne3, Ucp2, Arhgef17, Atg16l2, Stard10, ENSMUSG00000073985, Inppl1, Or52d1, Trim34a, Trim12a, Gm15133, ENSMUSG00000052749, Gm45885, Mrpl17, Akip1, Wee1, Swap70, Adm, B430319F04Rik, Pde3b,
4933406I18Rik, 1110004F10Rik, ENSMUSG00000087621, Plekha7, Slc68a2, Cdr2, Kdm8, Nfatc2ip, Kctd13, Cdipt, Cdiptos, Mvp, Maz, ENSMUSG00000064429, ENSMUSG00000090460, ENSMUSG00000108760, Gm21974, Vkorc1, Bckdk, Fus, Oat, Lhpp, Gm15582, ENSMUSG00000097595, Zranb1,
Ctbp2, Gm45682, Lrrc27, Stk32c, Gm45328, Gm16201, Spef1l, Sigirr, Ptdss2, Hras, Lrrc56, Irf7, Tmem80, Deaf1, Slc67a1, Tpcn2, Zfp358, Pnpla6, Timm44, Ccl25, Elavl1, Shcbp1, ENSMUSG00000040467, Gm44784, Gm32540,
Slc9d1, Dcun1d2, ENSMUSG00000107742, Thsd1, Tacc1, Hgsnat, Rnf122, Rbpms, Dctn6, ENSMUSG00000109869, AI429214, Vps37a, Cnot7, Cyp4v3, Sorbs2, Casp3, Primpol, Vegfc, Nek1, Msmo1, Klhl2, Nat2, Zfp963, Gm20422, Lpar2,
Nr2c2ap, Homer3, Upf1, Tmem59l, ENSMUSG00000110052, Isyna1, Mpv17l2, Map1s, Ankle1, Dda1, Gtpbp3, Bst2, Slc27a1, Colgalt1, Tpm4, Hsh2d, Il15, Gm45449, Tbc1d9, ENSMUSG00000074228, Clgn, Adgre5, Adgrl1, Samd1, Zswim4,
Lyl1, Mast1, Rnaseh2a, ENSMUSG00000118643, Best2, Tnpo2, Fbxw9, A230103J11Rik, 4921524J17Rik, 1700051O22Rik, ENSMUSG00000098534, Zfp423, Nkd1, Nod2, Gm45666, Irx3, ENSMUSG00000046413, Crnde, Herpud1, Gm15890, Arl2bp, Got2, Terb1, Nae1, Ca7,
Gm33023, Rrad, Phaf1, Enkd1, 4933405L10Rik, Gfod2, Nutf2, ENSMUSG00000110586, Pla2g15, Vps4a, Gm16208, St3gal2, Pdpr, Znrf1, Vat1l, 4933408N05Rik, Atmin, Gan, Klhl36, A330074K22Rik, Clmb, Gm26784, ENSMUSG00000110631, ENSMUSG00000097812, Mvd,
Rnf166, Ctu2, Trappc2l, Galns, Cbfa2t3, A530010L16Rik, Rpl13, ENSMUSG00000064450, Mc1r, Gm38092, Afg3l1, Gm26759, ENSMUSG00000110498, Gm31718, Gm45746, Gm10717, S1pr2, Keap1, Qtrt1, Gm16853, Rab3d, Acad8, Thyn1, Nfrkb, Kcnj1,
Gm38346, Ets1, Gm27240, 4930581F22Rik, Rpusd4, Sir2l1, Nlrx1, Gm26306, ENSMUSG00000060380, Phldb1, Kmt2a, ENSMUSG00000110773, Mpzl2, Jaml, Il10ra, Sidt2, Nxpe1-ps, Rexo2, Zw10, ENSMUSG00000105991, Dlat, Idh3a, Dnaja4, Hykk, Lingo1,
Fam219b, ENSMUSG00000097445, ENSMUSG00000097604, Gm47271, Pkm, Gramd2a, Smad3, ENSMUSG00000088988, Parp16, ENSMUSG00000095738, ENSMUSG00000095892, Clpx, Pif1, Rbpms2, Gm15563, Lactb, Anxa2, ENSMUSG00000111043, Mns1, Tex9, Rfx7, 4930509E16Rik, ENSMUSG00000096559, Mapk6, 4933433G15Rik,
Tmod3, Gm34829, C920006O11Rik, Irak1bp1, 4930554C24Rik, Ibtk, ENSMUSG00000103715, Ube3d, Syncrip, Snhg5, Bcl2a1d, Gm37560, Plscr4, Dipk2a, Slc9a9, Xrn1, Gk5, Spsb4, Faim, Armc8, Stag1, Abhd14b, Abhd14a, Camkv, Gm37974,
Inka1, Plxnb1, Prss43, Clasp2, Dync1li1, Cmtm8, Gpd1l, Stt3b, Gm4668, Plcd1, Csrnp1, Rpl14, Ctnnb1, Tmem158, 2010315B03Rik, Plp2, Praf2, Wdr13, Tbc1d25, Ebp, Atp6ap2, Usp9x, Cfp, Ube2a, Nkrf,
Upf3b, Xiap, Elf4, Aifm1, Mbnl3, Mospd1, Htatsf1, Arhgef6, Ids, Emd, Gm14846, Atp6ap1, Gdi1, Mtcp1, Brcc3, Cmc4, Tasl, Klhl15, Amer1, Efnb1, Hdac8, ENSMUSG00000098262, Zdhhc15, Hmgn5, Diaph2,
Trmt2b, Btk, Armcx4, B230119M05Rik, Tsc22d3, Ammecr1, Lhfpl1, Phf8, Rragb, Acot9, Eif1ax, Pdha1, Cdkl5, Prps2, Arhgap6, ENSMUSG00000086695, ENSMUSG00000079671, Tcf24, ENSMUSG00000104025, Slco5a1, Lactb2, Rdh10, Gm38342, Efhc1, Sdhaf4,
ENSMUSG00000102495, Fam135a, Gm37580, Bag2, Mir6898, Kansl3, Sema4c, Gm37506, Tmem131, Gm37135, Rev1, ENSMUSG00000103531, Chst10, Tbc1d8, Cnot11, Rnf149, 1700066B17Rik, Il1r2, Il1r1, Il1rl2, Il1rl1, Il18rap, Gm23126, Gpr45, Gm29247,
Gm9496, Dnah7c, Nabp1, Gm17767, Gtf3c3, 4930444A19Rik, Rftn2, ENSMUSG00000097649, Plcl1, BC055402, Aox1, Gm29017, Als2, Nbeal1, Cd28, Ino80d, Ino80dos, Snora41, Gm26457, ENSMUSG00000098850, ENSMUSG00000105060, Fastkd2, Mdh1b, Ccnyl1, 2810408I11Rik,
Ikzf2, Mreg, ENSMUSG00000094050, Smarcal1, Gpbar1, Gm37503, Gm29358, Pnkd, Cnot9, Usp37, Cyp27a1, Wnt10a, Ankzf1, Atg9a, Gm50472, Ptprn, Speg, Asic4, Mir6352, Gm6189, ENSMUSG00000065055, Gm47791, Gm36999, Gm16092, Gm7592,
Gm55258, Sp140, ENSMUSG00000073628, 4933407L21Rik, 2810459M11Rik, Gm22786, Gigyf2, Ugt1a10, Ugt1a7c, Glrp1, Arl4c, Drc11, 4930434B07Rik, ENSMUSG00000083064, Espnl, Gm17090, Erfe, Ift54, Twist2, Kif1a, Gal3st2b, Gm53038, Pam, Gm29013, Rnf152,
Gm17634, Zcchc2, ENSMUSG00000100247, Gm24553, Rnu4atac, ENSMUSG00000107722, Gm37219, ENSMUSG00000101224, Gm17973, Nckap5, Gm29598, Cxcr4, Gm16081, ENSMUSG00000100257, AA986860, Gm28857, Mapkapk2, Slc41a1, Cdk18, Gm29629, Mir135b, Lemd1, Nuak2, Gm15849, Tmcc2,
Rbbp5, 6030442K20Rik, Optc, Gm15851, Gm1627, Ppfia4, ENSMUSG00000101955, Rnpep, Gm28277, Phlda3, Tnnt2, ENSMUSG00000103594, Zfp281, Platr23, ENSMUSG00000102822, Gm37423, Gm37655, Crb1, Gm37777, Cdc73, Gm7266, ENSMUSG00000077516, Ptgs2os2, Gm37671, ENSMUSG00000103238,
Gm38238, Gm15479, Gm38009, Gm28512, Teddm2, Mir8114, Gm9530, Axdnd1, Gm37802, ENSMUSG00000049881, Rasal2, Cryzl2, Gm37873, Gm37052, ENSMUSG00000102817, Fasl, Sell, Gm26685, Gm32569, Mpzl1, Gm16565, Styxl2, ENSMUSG00000103400, Fam78b, Gm16701,
Gm37982, ENSMUSG00000088246, Hsd17b7, 3110045C21Rik, Gm6345, Sh2d1b1, Fcrla, Gm10522, Adamts4, Ppox, Usp21, Klhdc9, Nectin4, ENSMUSG00000091993, Pex19, Pea15a, Cfap45, Slamf8, Apcs, Aim2, Ifi213, Or6k6, Or6k8, Or6k2, Spta1,
Or6p1, Gm37706, Akt3, Zbtb18, Hnrnpu, Drc8, Gm37267, Gm18036, Gm36961, Cnih3, ENSMUSG00000089429, Trp53bp2, ENSMUSG00000073482, ENSMUSG00000104022, Gm37800, Hlx, Kctd3, Gm37239, Prox1, Prox1os, Gm31373, Batf3, D730003I15Rik, Nenf, ENSMUSG00000102246,
Slc30a1, Rcor3, Kcnh1, Lamb3, Camk1g, Gm37334, Cr2, Myct1, Cnksr3, B430219N15Rik, Ust, ENSMUSG00000112146, Gm25682, Rab32, Fbxo30, ENSMUSG00000097007, Phactr2, Fuca2, Aig1, Gm24343, Gm48844, Adgrg6, Gm18557, Gm48546, Gm33056,
Olig3, Slc35d3, ENSMUSG00000111006, Aldh8a1, E030030I06Rik, ENSMUSG00000097012, Gm47634, Snora33, ENSMUSG00000080486, Enpp1, Frk, Cdk19, Smpd2, Ppil6, ENSMUSG00000111131, ENSMUSG00000085666, Foxo3, Bend3, F930017D23Rik, Gm47927, Hace1, D030045P18Rik, Gpx4-ps2, Grik2, Gm48123,
Sim1, ENSMUSG00000112212, Gm49339, Lilrb4b, Lilrb4a, Gm47644, Gm20597, Smpdl3a, Mcu, ENSMUSG00000071280, D830039M14Rik, ENSMUSG00000112710, Ppa1, Kifbp, ENSMUSG00000105203, Gm48353, Gm26479, Atoh7, 4930563J15Rik, Zfp365, Arid5b, Cabcoco1, Tmem26, Rhobtb1, ENSMUSG00000052426,
Bicc1, Cisd1, Ggt5, ENSMUSG00000055872, Cabin1, ENSMUSG00000112789, Ddt, Smarcb1, Gm867, Vpreb3, Zfp280b, Trpm2, Gm47976, Gm47015, Plpp2, Spmap2, Madcam1, Bsg, Gm25794, Hcn2, ENSMUSG00000111897, Med16, ENSMUSG00000095023, Tmem259, Efna2,
Adamtsl5, Atp8b3, Gm49322, Btbd2, Mknk2, Izumo4, Lsm7, Tmprss9, Lmnb2, Creb3l3, ENSMUSG00000085779, Matk, ENSMUSG00000090230, Hmg20b, Smim24, Nfic, Ncln, Gna11, Tle5, BC024063, Gm38560, Gm47170, Slc41a2, 1500009L16Rik, Gm37908,
Cry1, Abtb3, ENSMUSG00000112326, Ascl4, Stab2, Gm48195, Gm48307, Gm48144, Tmpo, Gm31592, Lta4h, Snrpf, 4933408J17Rik, Usp44, ENSMUSG00000087798, Gm16155, ENSMUSG00000089146, Gm48882, Socs2, 5730420D15Rik, Mrpl42, Nudt4, ENSMUSG00000094523, Gm48427, Gm33782,
ENSMUSG00000094249, ENSMUSG00000080347, Poc1b, Galnt4, Gm48768, Gm34921, Cep290, Tmtc3, Gm19233, Otogl, Gm36283, Csrp2, Rpl6l, 4933440J02Rik, Gm30262, Gm19005, Gm8942, A930009A15Rik, Tspan8, Lyz2, ENSMUSG00000112711, Saxo6, Ifngas1, Gm4065, Dyrk2,
ENSMUSG00000098162, Cand1, Grip1, Hmga2, Wif1, ENSMUSG00000112539, Gm35696, Gm50454, D930020B18Rik, Gm35865, Srgap1, Rxylt1, ENSMUSG00000112208, Gm47972, Avil, Marchf9, Dtx3, F420014N23Rik, Nxph4, Nab2, Atp5f1b, Snord59a, ENSMUSG00000111947, Coq10a, Ankrd52,
ENSMUSG00000088393, Gm17201, Gm26876, Drg1, Pla2g3, Selenom, Rnf215, Tbc1d10a, Nipsnap1, Gas2l1, Gm11963, Aebp1, Gck, Gm11967, Tmed4, Ppia, Gm24313, Upp1, C1d, Lgalsl, Vps54, Tmem17, Zrsr1, ENSMUSG00000085665, Xpo1,
ENSMUSG00000055010, ENSMUSG00000068314, Ccdc88a, Fem1al, Gm12094, Chac2, Cpeb4, Snrnp25, Kcnmb1, 4930403D09Rik, Nudcd2, Hmmr, ENSMUSG00000085533, Pwwp2a, ENSMUSG00000082750, Lsm11, Havcr2, Sgcd, Trim7, Gm16170, Irgm1, Gm5431, ENSMUSG00000082116, Or2t26, Flt4,
Cnot6, ENSMUSG00000081934, Mgat4b, Mir6919, Zfp2, ENSMUSG00000093734, Gm39822, Gm11188, ENSMUSG00000049427, Sowaha, ENSMUSG00000054450, Acsl6, ENSMUSG00000084212, Hint1, Anxa6, Slc36a1os, 4933424L21Rik, Faxdc2, Irgm2, Igtp, Lypd8, Rnf187, Snap47, Jmjd4, Nlrp3,
Mprip, 1700007J10Rik, Gm12714, Tom1l2, Drc3, Llgl1, Tnfrsf13b, B9d1, ENSMUSG00000060808, Prpsap2, Ulk2, Adora2b, Zswim7, Ttc19, ENSMUSG00000085748, Snord49b, Snord49a, 2410006H16Rik, Zfp287, C78197, Ntn1, Pik3r6, Aurkb, Tmem107, Alox8,
Kcnab3, Rnf227, Wrap53, Fxr2, Gm12309, Mir467f, Plscr3, Dlg4, Pelp1, Vmo1, Nlrp1b, 9230020A06Rik, Ggt6, Ankfy1, Ctns, Shpk, Cluh, Pafah1b1, Mettl16, Srr, Smg6, Rps12-ps19, Rtn4rl1, Mir22, Scarf1,
Slc43a2, Mir3971, Rph3al, Abr, Cpd, Git1, Taok1, Nufip2, Eral1, Rab34, Bltp2, Spag5, Aldoc, Slc13a2, Tmem97, Lyrm9, Mir193a, Gm11417, Asic2, Ccl2, Ccl7, Ccl12, Slfn9, Slfn14, Rasl10b,
Hnf1b, Tada2a, Znhit3, Bcas3, ENSMUSG00000069785, Mir301, Ppm1e, Gm11489, ENSMUSG00000098925, ENSMUSG00000105115, Mir142b, Mir142, Tspoap1, Vezf1, Scpep1, Gm22534, Cox11, Stxbp4, Tom1l1, Ankrd40, Abcc3, Chad, ENSMUSG00000089404, Gm11513, Tac4,
Slc35b1, Gm29477, Gm22423, Hoxb13, Hoxb6, Skap1, ENSMUSG00000075586, Cbx1, Cdk5rap3, D030028A08Rik, Gm11592, Mrpl45, Arhgap23, Srcin1, Mllt6, Psmb3, ENSMUSG00000093013, ENSMUSG00000082715, Arl5c, Rpl19, Gm11604, Ppp1r1b, Erbb2, Grb7, Ormdl3,
Psmd3, ENSMUSG00000085955, Gm22059, Nr1d1, Msl1, Krt222, Gm11558, Gm12348, Dhx58, Hspb9, Naglu, Plekhh3, Ramp2, Aarsd1, Ifi35, Vat1, ENSMUSG00000065820, LOC666331, Lsm12, Hdac5, Mir8101, Atxn7l3, Slc4a1, Rundc3a, Itga2b,
Ccdc43, Gjc1, Fam187a, Gfap, Mir6931, Hexim1, Map3k14, ENSMUSG00000078635, Tlk2, ENSMUSG00000099681, LOC115487808, Gm9910, Kcnh6, Prr29, Icam2, Tex2, ENSMUSG00000088400, Gm11707, Pitpnc1, Prkca, ENSMUSG00000099630, ENSMUSG00000045065, Wipi1, ENSMUSG00000086733, ENSMUSG00000087259,
Sdk2, 1700001J04Rik, Gm11691, Cd300ld3, Nherf1, Ush1g, Otop2, Hid1, ENSMUSG00000085651, Nup85, Mir5621, Erln, Rnf157, Gm11742, Rhbdf2, Prcd, St6galnac2, Syngr2, Gm20708, Afmid, Tk1, ENSMUSG00000088119, Cbx2, Cbx4, Mir1932,
Rnf213, Nptx1, Gm11762, Rptor, Chmp6, Aatk, Gm47846, Pde6g, Gcgr, ENSMUSG00000084983, Pycr1, Rac3, Sectm1a, Tex19.2, Ogfod3, Hexd, Metrnl, Kif3c, Dnajc27, Adcy3, 1700022H16Rik, Rdh14, Nbas, Gm48606, E2f6,
Gm36495, ENSMUSG00000069755, 3110053B16Rik, Gm19196, Grhl1, Klf11, Rrm2, Id2, Gm17746, Colec11, Adi1, Tmem18, Gm25408, Gm6993, Gm29541, Prkar2b, ENSMUSG00000092931, Gm47506, Gm9368, Hdac9, Tspan13, ENSMUSG00000114141, Crppa, ENSMUSG00000091007, Agmo,
Lrrn3, Gm48181, Nubpl, ENSMUSG00000112412, Akap6, Egln3, Gm47552, ENSMUSG00000094826, ENSMUSG00000096206, Snx6, Cfl2, ENSMUSG00000113209, Gm20403, Gm24296, Srp54c, Gm2446, Nfkbia, Mbip, Foxa1, Mia2, Gm24233, ENSMUSG00000113456, Gm4806, Prpf39, Fkbp3,
Lrr1, Pole2, Gm47545, Sos2, ENSMUSG00000113898, Nin, Trim9, ENSMUSG00000112945, Frmd6, ENSMUSG00000113900, Psma3, Daam1, Gpr135, Mnat1, Gm33929, Gm8075, Snapc1, Rhoj, Esr2, Mthfd1, Gm47525, ENSMUSG00000073000, AI463170, Rab15, Gm47218,
Ccdc196, Pals1, Rdh11, Zfyve26, Gm47752, Gm30025, Ccdc177, Gm49654, Map3k9, Pcnx1, Gm29361, Gm3791, Numb, ENSMUSG00000113052, Ltbp2, Eif2b2, 4732487G21Rik, Vash1, Angel1, Tmed8, Samd15, ENSMUSG00000064938, Gm29362, Mir3068, Eif1ad14,
ENSMUSG00000113401, Gm18631, ENSMUSG00000086689, Kcnk10, Zc3h14, Ttc8, 4930474N09Rik, Gm47139, Gm19951, Gm47207, Gpr68, Mir1190, Cpsf2, Ppp4r4, Serpina3f, Gm24334, Dicer1, Mir3069, ENSMUSG00000113535, Bdkrb1, Gm17032, Bcl11b, Ccnk, Setd3, Cyp46a1,
Eml1, ENSMUSG00000112971, Mir345, Begain, Dlk1, Ankrd9, Ppp1r13b, Tmem179, Cep170b, Gm47474, ENSMUSG00000097476, Btbd6, Crip2, Crip1, Tedc1, Ighv2-2, Ighv2-7, ENSMUSG00000094134, Ighv9-2, Ighv9-3, ENSMUSG00000102301, ENSMUSG00000102524, ENSMUSG00000105438, ENSMUSG00000076688, Ighv1-12,
ENSMUSG00000103290, ENSMUSG00000102315, ENSMUSG00000102313, ENSMUSG00000102332, Ighv1-62-2, Ighv8-9, ENSMUSG00000106325, Ighv1-67, ENSMUSG00000076731, ENSMUSG00000106601, Ighv1-84, ENSMUSG00000105605, Zfp386, Gm11027, Ncapg2, D430020J02Rik, Akr1e1, ENSMUSG00000094772, Gm48649, Gm48870, ENSMUSG00000088609, Gm47405, Gm48783, Lyst, Gm18856,
Trgv4, ENSMUSG00000082396, H2ac14-ps, ENSMUSG00000105238, H2bc14, H4c11, H4c12, H1f5, H2bc22, H2ac22, ENSMUSG00000106281, Prss16, H2bc11, H2ac11, ENSMUSG00000104750, ENSMUSG00000104997, H4c3, H4c1, Trim38, Scgn, Sox4, Mboat1, Gm11376, Foxf2, ENSMUSG00000098266,
Serpinb1a, Serpinb9b, 1110046J04Rik, Gm47076, Slc22a23, Eci2, Cdyl, Gm48706, Nrn1, Ly86, Gm47730, Gm29458, ENSMUSG00000114828, ENSMUSG00000114732, Rreb1, Gm6200, ENSMUSG00000114491, Gm47061, Gm35160, Gcnt2, Gm48192, Smim13, Gfod1, ENSMUSG00000112983, Rnf182,
Gm33195, Gm5083, Gm34084, Gm34466, Gmpr, Gm47460, 5033430I15Rik, Cap2, ENSMUSG00000114752, Gm47523, Nup153, Nhlrc1, ENSMUSG00000095214, Ptpdc1, Phf2, ENSMUSG00000086889, Wnk2, Ninj1, Iars1, Spin1, S1pr3, Gm48190, 4921525O09Rik, Auh, Nfil3,
Gm48623, Gm48622, ENSMUSG00000080454, Tspan17, Fam193b, Caml, Fbxl21, Gkap1, Kif27, Gm47359, Ctla2b, Gm49392, ENSMUSG00000096212, ENSMUSG00000113626, Gm3325, Zfp808, ENSMUSG00000113473, Gm5141, Fbp2, Gm47602, ENSMUSG00000102282, 1700024I08Rik, Gm47418, Zfp367, Gm47513,
Habp4, Ctsl, ENSMUSG00000110393, Zfp455, Zfp459, Zfp874a, Gm38307, Zfp874b, Zfp273, ENSMUSG00000113790, Gm26018, D030007L05Rik, Lpcat1, Tert, Ahrr, ENSMUSG00000077337, Gm24163, Gpr150, Gm31219, ENSMUSG00000114634, ENSMUSG00000114372, Gm55122, Gm4814, Jmy, AW495222,
Arsb, Gm47210, ENSMUSG00000093106, Scamp1, Tbca, Pde8b, Polk, Cert1, Gm48133, Hmgcr, Fam169a, Gm47577, Gm47550, Gm18134, ENSMUSG00000114282, Map1b, Gm26559, Naip2, Gm37830, Gm47533, Gm41043, Trappc13, Trim23, Shld3, Rgs7bp,
Rnf180, ENSMUSG00000114422, Gm31452, Elovl7, Gapt, Plk2, ENSMUSG00000114307, Gm38397, Mier3, Map3k1, ENSMUSG00000114656, Il31ra, Gm47850, Gzma, Itga1, Gm49395, Nnt, ENSMUSG00000116207, Paip1, Nim1k, ENSMUSG00000114369, Tcstv6a, Gm21181, Gm20769, Dnase1l3,
Pxk, Kctd6, ENSMUSG00000089785, Ptprg, Gm48163, Thrb, Gm6773, Nr1d2, ENSMUSG00000114937, Chchd1, ENSMUSG00000097577, Plau, Dusp29, Comtd1, A430057M04Rik, Gm47601, Kcnma1, Rps24, ENSMUSG00000114232, Appl1, Sfmbt1, Stimate, Gm49791, Gm23946, Gm49029,
Arhgap22, Gm49025, Gm17940, Prxl2a, ENSMUSG00000090180, Gm49180, Gm15765, Ero1a, Gm15222, Cgrrf1, ENSMUSG00000061510, Samd4, ENSMUSG00000115410, Gm18811, Gm8353, Gm49004, Gm49120, Tep1, Gm26782, Rnase12, Rnase4, Ang, ENSMUSG00000114985, Arhgef40, Gm16617,
Gm49086, Gm49258, Sall2, Or4e2, Trav15-1-dv6-1, Gm43434, Gm3945, Slc7a7, Rem2, Ajuba, Cdh24, Gm17606, ENSMUSG00000040840, Cmtm5, Gm49130, Zfhx2, Dhrs4, Emc9, Irf9, Rec8, Mdp1, Adcy4, Cbln3, Khnyn, Mcpt8,
Gm16973, Zmym2, Il17d, Rcbtb1, Phf11a, Phf11b, Phf11d, ENSMUSG00000114948, Arl11, Ebpl, ENSMUSG00000099039, Ints6, Fdft1, Msra, Fzd3, Fbxo16, Pbk, Esco2, Clu, ENSMUSG00000114618, Adra1a, Dock5, Stc1, ENSMUSG00000114833, R3hcc1,
Rhobtb2, Ppp3cc, Nudt18, Dmtn, Lpar6, Sucla2, Gm4278, Rubcnl, Lrrc63, Gm15629, Gm19098, Kbtbd7, Wbp4, Gm49053, Gm41230, ENSMUSG00000054391, Klf12, Gm41231, ENSMUSG00000115821, Uchl3, Gm34589, Mycbp2, Ednrb, Rbm26, Gm48971,
Gm37495, Gpr180, Gm22379, Dnajc3, Rap2a, Gm33299, Gm9395, Timm8a2, Gm49236, Clybl, Zic5, Prkaa1, Gm20957, Gm7666, Cplane1, Rai14, 4930556M19Rik, Npr3, Gm5144, ENSMUSG00000115017, Pdzd2, Gm49276, ENSMUSG00000095678, Gm38234, ENSMUSG00000115355,
Ank, Trio, Gm49296, Gm49300, ENSMUSG00000089072, Laptm4b, 9430069I07Rik, Nipal2, Gm49262, Gm34529, Gm16137, Gm15941, Gm35019, Lrp12, Abra, Angpt1, ENSMUSG00000097805, Eif3e, Ebag9, Gm26684, Gm9920, Sntb1, Sack1a, Gm22488, Fbxo32,
Gm15943, Tmem65, Mtss1, Washc5, Nsmce2, Lratd2, ENSMUSG00000097493, ENSMUSG00000116498, ENSMUSG00000098308, ENSMUSG00000099295, Tg, Ccn4, Gm17035, Chrac1, Dennd3, Them6, Lynx1, Gml, Gml2, Ly6m, ENSMUSG00000116380, Ly6f, Mafa, Gsdmd, Eef1d,
Tigd5, Pycr3, Sack1h, Smpd5, Cyc1, ENSMUSG00000116145, Slc39a4, Foxh1, Arhgap39, Gm35933, Rbfox2, Foxred2, Kctd17, Cdc42ep1, ENSMUSG00000084864, Pdxp, Triobp, Gcat, Ankrd54, Maff, ENSMUSG00000085802, Csnk1e, Kdelr3, Cby1, Fam227a,
Gtpbp1, Cbx6, Npcd, Gm49412, Atf4, Enthd1, Sgsm3, Gm17597, Pmm1, Naga, Arfgap3, Parvb, Mir1249, Gm49539, ENSMUSG00000089680, Trabd, 1810021B22Rik, Plxnb2, Klhdc7b, C230037L18Rik, Rabl2, Slc2a13, Prickle1, 4833422M21Rik, Scaf11,
Gm41392, Slc38a4, Amigo2, Asb8, Ccdc184, Snora2b, Ddx23, Rnd1, Wnt10b, Ddn, Kmt2d, Gm49437, ENSMUSG00000116506, Tuba1b, ENSMUSG00000116223, Spats2, Kcnh3, Gm25999, Gm49458, Asic1, Dip2b, Gm49474, ENSMUSG00000116311, ENSMUSG00000084688, Slc4a8,
Eif4b, Tns2, Rarg, Npff, Hoxc10, Gpr84, Itga5, ENSMUSG00000115819, Or1f19, Zfp174, Adcy9, Gm15835, Cdip1, Septin12, Nagpa, Usp7, Hapstr1, Tekt5, Rmi2, Snn, Snx29, Gm15897, Nde1, Gm18334, Pkp2,
Ypel1, Tmem191, Gm24927, Crkl, Smpd4, Ccdc74a, Scarf2, Dgcr2, Gm20518, Ess2, Zdhhc8, Gm25777, Mir1306, Mir3618, Tbx1, 4930588K23Rik, Gm43388, Clcn2, 2510009E07Rik, Ehhadh, Gm49607, Tmem41a, Igf2bp2, Dgkg, Rtp4
